Organism: Bos taurus
Source: Gene Ontology annotations
Aspect: biological process
Evidence codes: IBA biological aspect of ancestor; IEA electronic annotation; ISS sequence or structural similarity

Genes annotated directly (3):
- AFG2B (AFG2 AAA ATPase homolog B): involved in, IBA
- SPAST (spastin): involved in, ISS; IEA
- VCP (valosin containing protein): involved in, IBA

GO term: mitotic spindle disassembly
The controlled breakdown of the spindle during a mitotic cell cycle.
Identifier: GO:0051228
Synonyms: mitotic spindle breakdown; mitotic spindle catabolism; mitotic spindle degradation; spindle breakdown during mitosis; spindle degradation during mitosis; spindle disassembly during mitosis
Parent terms: is a mitotic spindle organization; is a spindle disassembly
